Organism: Xenopus tropicalis
Source: Gene Ontology annotations
Aspect: biological process
Evidence codes: IBA biological aspect of ancestor; IEA electronic annotation

Genes annotated directly: acts upstream of or within, IEA | involved in, IBA (4):
- cnnm2 (cyclin and CBS domain divalent metal cation transport mediator 2)
- cnnm4 (cyclin and CBS domain divalent metal cation transport mediator 4)
- cnnm3 (cyclin and CBS domain divalent metal cation transport mediator 3)
- cnnm1 (cyclin and CBS domain divalent metal cation transport mediator 1)

GO term: magnesium ion homeostasis
Any process involved in the maintenance of an internal steady state of magnesium ions within an organism or cell.
Identifier: GO:0010960
Parent terms: is a monoatomic cation homeostasis; is a inorganic ion homeostasis
